GO term: glutaminyl-tRNA synthase (glutamine-hydrolyzing) activity
Species: Saccharomyces cerevisiae S288C
Database: Gene Ontology annotations
Description: Catalysis of the reaction: L-glutamine + glutamyl-tRNA(Gln) + ATP = L-glutamate + glutaminyl-tRNA(Gln) + phosphate + ADP.
Identifier: GO:0050567
Parent terms: is a carbon-nitrogen ligase activity, with glutamine as amido-N-donor; is a catalytic activity, acting on a tRNA
Aspect: molecular function
Evidence codes: IDA direct assay; IEA electronic annotation

Genes annotated directly (3):
- GTF1 (glutamyl-tRNA(Gln) amidotransferase subunit F): enables, IDA PMID:19417106; IEA
- HER2 (glutamyl-tRNA(Gln) amidotransferase subunit HER2): enables, IDA PMID:19417106; IEA
- PET112 (glutamyl-tRNA(Gln) amidotransferase subunit PET112): enables, IDA PMID:19417106; IEA

Complexes and other annotated entities (1):
- Glutamyl-tRNA(Gln) amidotransferase complex: enables, IDA PMID:19417106
